Frizzled Nuclear Import pathway
Drosophila melanogaster, Gene Ontology annotations

A type of non-canonical Wnt signaling in which Wnt binding to its receptor on the surface a the target cell results in internalization and cleavage of the frizzled receptor to yield a C-terminal fragment that is imported into the nucleus. The frizzled C-terminal fragment is incorporated into large ribonucleoprotein particles and stimulates their egress via nuclear budding.

Identifier: GO:0140709
Synonyms: Frizzled Nuclear Import Wnt Pathway
Parent terms: is a non-canonical Wnt signaling pathway
Aspect: biological process
Evidence codes: IMP mutant phenotype

Genes annotated directly (1):
- fz2 (frizzled 2): involved in, IMP PMID:16311339
